Organism: Mus musculus
Source: MSigDB 2026.2.Mm, Mammalian Phenotype Ontology

Members (8):
- Pxdn (peroxidasin)
- Impdh1 (inosine monophosphate dehydrogenase 1)
- Col4a1 (collagen, type IV, alpha 1)
- Lamb2 (laminin, beta 2)
- Adam15 (ADAM metallopeptidase domain 15)
- Pomgnt1 (protein O-linked mannose beta 1,2-N-acetylglucosaminyltransferase)
- Fkrp (fukutin related protein)
- Lama1 (laminin, alpha 1)

Gene list: MP_ABNORMAL_RETINA_INNER_LIMITING_MEMBRANE_MORPHOLOGY
any structural anomaly of the row of fused Muller cell processes and astrocytes that separates the retinal nerve fiber layer from the vitreous
Exact source: MP:0010235
